# DMTF1 (cyclin D binding myb like transcription factor 1)

Organism: Homo sapiens
Source: ChEA3 tissue library, breast
Content: genes co-expressed with the factor in samples of this tissue

Co-expressed genes (300):
HERC2P9 AHSA2P OGT RBM6 DDX17 CFAP44 POLI CLK1 PCGF3 N4BP2L2 TIA1 CCNT2 RBM39 LRRC37A2 ZMAT1 PAXBP1 CCDC14 TARBP1 SREK1 ZKSCAN1 ZNF518A ZNF117 POGZ ZNF337 UBN2
GTF2IP20 RCOR3 NPIPA1 ZNF83 OGA WDR27 RBM5 ZNF767P KHDC4 TRAF5 ANKRD10 HERC2P2 ZNF514 CCNL2 DCAF8 PNISR RGPD6 ZNF33A MDM4 SMG1 TTC14 REV1 RSRP1 NKTR AMY2B
RELCH RP11-488L18.4 BMS1P1 AGAP6 RBM33 GOLGA2P5 HNRNPH1 ZNF160 ALG13 SRSF11 ZNF700 ZNF84 TSC1 PARP6 ZNF251 TTLL3 NPHP3 CLK2 STK36 NPIPB5 ASH1L ENOSF1 WSB1 PHC3 ZDHHC21
MSANTD2 RP11-1023L17.1 SRSF5 ECHDC2 SENP6 MYSM1 PHF11 NR2C2 LUC7L3 PRPF39 ZC3H11A WDR19 GABBR1 NFAT5 ZNF814 CSAD TTC3 IKBKB PATJ SUGP2 ATOSA MON2 ZNF862 TNRC6A AP000769.1
LDLRAD4 LRRC37A3 ZNF266 C2CD5 GIGYF1 SF3B1 OFD1 CHD2 ZNF37BP TMEM198B INO80D SPG11 NPIPB4 ACAD11 ZNF577 ZNF292 ZBTB37 ANGEL2 GTF2IRD2B ZNF841 ZNF789 WASH5P TRIM52 SCAF11 CH17-64J14.4
EP400P1 DIP2A RP11-504P24.3 ZNG1E STAG3L5P HEATR5B ZNF621 ANKHD1 SRRM2 USP34 AGO4 PILRB PTBP2 ZNF587 INTS3 ZDHHC17 NAIP PCMTD2 SMG1P1 SDHAP1 PEX1 EVL SLC35E2B CDK5RAP3 GOLGA8N
AGAP4 TTC6 RP11-419C5.2 RABL2A TRMT13 SUPT7L ARGLU1 MTERF2 PLXDC1 CDRT4 SLC2A3P2 CCDC191 ZNG1A RP4-800G7.2 CH17-5A7.1 SYNE2 ICA1 RNF213 VPS13C RIMKLB ZNF875 GTF2IP1 BLTP1 AVIL RBM26
MARCHF1 ARHGEF38 SLC25A36 GSTM2 KMT2E ZNF33B RAB11FIP1P1 ABCA5 FAM86B3P GPCPD1 KANSL3 ZRANB2 THADA PHYKPL AC024560.3 ZNF280D KANSL1 ANAPC4 SHPRH RNPC3 MARF1 AKAP9 CEP95 HERC1 CCDC57
SPDYE16 RP11-33B1.1 ZNF43 ATP8A2P1 NPIPB3 RSRC2 BAZ2B ATM CLEC2D RP11-274J7.3 ETNK1 TAF1 TEPSIN STAT2 KRIT1 XRN1 SMG1P3 GCC2 GOLGA8A AP000347.2 ZNF586 ZNF326 BRWD1 GOLGB1 ZNF207
SZT2 PABPC1L DYRK1A NHLRC3 DMAP1 DNAH14 ZNF552 ZNF107 PRR14L TENT2 LPP AZGP1P1 BTAF1 SFPQ ZNF195 NBPF19 MBD6 GUSBP1 RP11-420A21.1 ZNF655 AP1G2 ARID1B RP11-159D12.5 AUTS2 ITSN2
NBPF11 PAN2 ARID4B KIAA1755 XAF1 ITPR2 MLPH NBPF15 RP11-274B21.1 THBS3 CDK13 GSAP METTL3 AF011889.5 SMARCA2 AGAP5 PLGLB1 LUC7L AFDN RP11-174F8.1 PFN1P2 VPS13D KMT2A CLK4 MPV17L
AGAP9 ZNF587B SAMD9L TAS2R5 RBM25 ABI2 AHI1 U2SURP FAM111A HECTD4 ANKRD36 RP13-104F24.1 LRIG2 TPR VPS13B FARP1 AKAP13 HLA-DPA3 ZNF81 EZH1 NBPF12 DOP1A NOTCH2NLA MRTFB GARNL3
